microRNA set: lipoprotein catabolic process
Species: Homo sapiens
Database: miEAA, miRPathDB GO Biological process mature

microRNAs (2):
hsa-miR-145-5p, hsa-miR-4747-3p
